Organism: Rattus norvegicus
Source: Gene Ontology annotations
Aspect: molecular function
Evidence codes: IEA electronic annotation; ISO sequence orthology; ISS sequence or structural similarity

Genes annotated directly (1):
- Thap4 (THAP domain containing 4): enables, ISS; IEA; ISO

GO term: peroxynitrite isomerase activity
Catalysis of the reaction: peroxynitrite = nitrate.
Identifier: GO:0062213
Parent terms: is a isomerase activity
